microRNA set: GO2000134 negative regulation of g1 s transition of mitotic cell cycle
Species: Rattus norvegicus
Database: miEAA, miRWalk GO mature

microRNAs (3):
- rno-miR-132-3p
- rno-miR-494-3p
- rno-miR-21-5p
